Organism: Homo sapiens
Source: ChEA3, GTEx co-expression library
Content: the 300 genes whose expression follows the factor's most closely across GTEx samples

Co-expressed genes (300):
EVPL, GPR87, PLEKHN1, NECTIN4, TMEM79, LYPD3, PKP3, LAD1, GRHL3, NCCRP1, SCEL, CARD14, SULT2B1, CRYBG2, C6orf132, TACSTD2, PTK6, BNIPL, RAB25, CCDC120, GLTP, TMEM40, PGLYRP3, TRIM29, JUP,
SACK1H, KLK11, RHOV, GJB5, ALDH3B2, SDC1, EPS8L1, CAPNS2, RAB38, ZNF750, IQANK1, TPRG1, PPL, RARG, CERS3, IVL, HES2, EPHX3, NIPAL1, EPHA1, IRF6, PROM2, KLF5, NECTIN1, RAPGEFL1,
SACK1C, IPPK, LY6D, ESRP1, SERPINB5, TMEM184A, SOX15, SFN, MAL2, TP63, MAB21L4, IL20RB, SACK1B, CWH43, CLCA2, RAET1E, NMU, PERP, IGSF3, C19orf33, SH3GL1, GSDMC, S100A14, PHLDB3, IL18,
RNF225, CDCP1, TMPRSS11F, PPP1R13L, RNF222, MIR205HG, TTC22, AQP3, RELCH, CRYBG1, ZNF185, LINC02560, SLURP1, REEP4, BICD2, STK24, SPINT1, KLK8, ENDOU, KRT5, S100A16, TFAP2C, DAPL1, PLD2, FAM135A,
TP53AIP1, GRHL2, ZDHHC13, TFAP2A, DSC3, RHBDL2, EVPLL, IL36R, RDH13, PKP1, SACK1G, PGLYRP4, ADGRF4, RAB11A, CNFN, TRIM16, VSIG10L, LINC02178, GJB3, GID8, LINC00958, ZBTB7C, GIPC1, GRB7, EPHA2,
BARX2, RIPK4, C15orf62, GNA15, MPZL3, CALML3, PARD6G, TPRXL, EDAR, PLA2G3, TMEM154, TMEM254, GPR157, VAV3, ZDHHC5, N4BP3, HNRNPA1P33, ABTB3, DSG1-AS1, SEMA3F, CD164L2, DSG3, TUFT1, SOWAHC, CAPN1,
CLIC3, CBLC, SLC39A2, ARF6, ARHGEF5, CLTB, SPINK5, FZD10, A2ML1, PRRG4, OVOL1, TMPRSS11GP, CELSR1, SPPL3, CYSRT1, IRX4, RCC2, LTB4R2, SDR42E1, DSP, EIF6, FOXN1, RASSF10, SRD5A1, EPHB3,
SDR16C5, DENND2C, RDH12, SCRIB, KLK7, C1orf116, TTLL12, FABP5, ALS2CL, ESRP2, SBSN, DGKA, RCOR1, CDC42BPG, DEGS2, ATG9B, TGM1, SMAGP, CHMP4C, TINCR, ANKRD35, IL1RN, TMPRSS13, LINC00640, STAP2,
SH2D3A, SLC61A1, CPA4, SDR9C7, VPS4B, SLC10A6, SERPINB13, PGM2, HOPX, CSTA, TMEM134, KRT80, RHOD, GGT6, RNF39, DUSP7, SERPINB2, GJB2, KDF1, EHF, CYP4F22, RAB27B, EFNA4, KLC3, GJB6,
KLK10, CRABP2, SGPL1, LTB4R, ZBTB5, WNT7B, KRT15, KLF3, INAVA, BAIAP2, TECR, KLF8, RNF223, ARHGEF19, MAPK13, DHRS1, PHACTR4, CTNNBIP1, KRT78, USH1G, NIPAL4, IL36RN, WFDC21P, EFNA3, TGM5,
ARHGAP32, AMMECR1, MARK2, RAET1L, RPS6KB2, DSC2, GALNT1, TLCD3A, RAB14, VANGL2, MPZL2, ATP6V1C2, MREG, CRB3, OR7E91P, ETV3, DTX2, TET3, GSTP1, MINK1, EXPH5, DLK2, FGFBP1, PYM1, RAB10,
HOXB1, MALL, NLRX1, DUOXA1, MLIP-IT1, NIPAL2, SLC27A4, HR, OVOL1-AS1, SACK1A, CENPP, SPRR1A, ZSWIM4, KRT13, RGS12, COL17A1, CCDC137, MAST4, ARHGEF35, CAMSAP3, HMGCR, ADGRF2P, CDS1, SPRR1B, TBC1D10A

Transcription factor: GRHL1 (grainyhead like transcription factor 1)
